Gene group: Small nucleolar RNAs
Species: Homo sapiens
Database: HGNC gene groups
Description: Small nucleolar RNAs (snoRNAs) are a class of small RNA molecules that primarily guide chemical modifications of other RNAs, mainly ribosomal RNAs, transfer RNAs and small nuclear RNAs. References: PMID:32090359, PMID:27174936.
Identifier: HGNC group 844
Parent terms: subgroup of Non-coding RNAs
Child terms with annotated genes: Small nucleolar RNAs, C/D box (SNORD) (355); Small nucleolar RNAs, H/ACA box (SNORA) (182); Small Cajal body-specific RNAs (SCARNA) (27)

Small nucleolar RNAs, C/D box (SNORD) (355):
SNORD10, SNORD100, SNORD101, SNORD102, SNORD103A, SNORD103B, SNORD103C, SNORD104, SNORD105, SNORD105B, SNORD107, SNORD108, SNORD109A, SNORD109B, SNORD11, SNORD110, SNORD111, SNORD111B, SNORD112, SNORD113-1, SNORD113-2, SNORD113-3, SNORD113-4, SNORD113-5, SNORD113-6,
SNORD113-7, SNORD113-8, SNORD113-9, SNORD114-1, SNORD114-10, SNORD114-11, SNORD114-12, SNORD114-13, SNORD114-14, SNORD114-15, SNORD114-16, SNORD114-17, SNORD114-18, SNORD114-19, SNORD114-2, SNORD114-20, SNORD114-21, SNORD114-22, SNORD114-23, SNORD114-24, SNORD114-25, SNORD114-26, SNORD114-27, SNORD114-28, SNORD114-29,
SNORD114-3, SNORD114-30, SNORD114-31, SNORD114-4, SNORD114-5, SNORD114-6, SNORD114-7, SNORD114-8, SNORD114-9, SNORD115-1, SNORD115-10, SNORD115-11, SNORD115-12, SNORD115-13, SNORD115-14, SNORD115-15, SNORD115-16, SNORD115-17, SNORD115-18, SNORD115-19, SNORD115-2, SNORD115-20, SNORD115-21, SNORD115-22, SNORD115-23,
SNORD115-24, SNORD115-25, SNORD115-26, SNORD115-27, SNORD115-28, SNORD115-29, SNORD115-3, SNORD115-30, SNORD115-31, SNORD115-32, SNORD115-33, SNORD115-34, SNORD115-35, SNORD115-36, SNORD115-37, SNORD115-38, SNORD115-39, SNORD115-4, SNORD115-40, SNORD115-41, SNORD115-42, SNORD115-43, SNORD115-44, SNORD115-45, SNORD115-46,
SNORD115-47, SNORD115-48, SNORD115-5, SNORD115-6, SNORD115-7, SNORD115-8, SNORD115-9, SNORD116-1, SNORD116-10, SNORD116-11, SNORD116-12, SNORD116-13, SNORD116-14, SNORD116-15, SNORD116-16, SNORD116-17, SNORD116-18, SNORD116-19, SNORD116-2, SNORD116-20, SNORD116-21, SNORD116-22, SNORD116-23, SNORD116-24, SNORD116-25,
SNORD116-26, SNORD116-27, SNORD116-28, SNORD116-29, SNORD116-3, SNORD116-30, SNORD116-4, SNORD116-5, SNORD116-6, SNORD116-7, SNORD116-8, SNORD116-9, SNORD117, SNORD118, SNORD119, SNORD11B, SNORD12, SNORD121A, SNORD121B, SNORD123, SNORD124, SNORD125, SNORD126, SNORD127, SNORD128,
SNORD129, SNORD12B, SNORD12C, SNORD13, SNORD130, SNORD131, SNORD132, SNORD133, SNORD134, SNORD135, SNORD136, SNORD137, SNORD138, SNORD139, SNORD13B-1, SNORD13B-2, SNORD13C, SNORD13D, SNORD13E, SNORD13F, SNORD13G, SNORD13H, SNORD13I, SNORD13J, SNORD140,
SNORD141A, SNORD141B, SNORD142, SNORD143, SNORD144, SNORD145, SNORD146, SNORD147, SNORD148, SNORD149, SNORD14A, SNORD14B, SNORD14C, SNORD14D, SNORD14E, SNORD150, SNORD151, SNORD152, SNORD153, SNORD154, SNORD155, SNORD156, SNORD157, SNORD158, SNORD159,
SNORD15A, SNORD15B, SNORD16, SNORD160, SNORD161, SNORD162, SNORD163, SNORD164, SNORD165, SNORD166, SNORD167, SNORD168, SNORD169, SNORD17, SNORD170, SNORD172, SNORD173, SNORD175, SNORD18A, SNORD18B, SNORD18C, SNORD19, SNORD19B, SNORD19C, SNORD1A,
SNORD1B, SNORD1C, SNORD2, SNORD20, SNORD21, SNORD22, SNORD23, SNORD24, SNORD25, SNORD26, SNORD27, SNORD28, SNORD28B, SNORD29, SNORD30, SNORD31, SNORD31B, SNORD32A, SNORD32B, SNORD33, SNORD34, SNORD35A, SNORD35B, SNORD36A, SNORD36B,
SNORD36C, SNORD37, SNORD38A, SNORD38B, SNORD38C, SNORD38D, SNORD3A, SNORD3B-1, SNORD3B-2, SNORD3C, SNORD3D, SNORD3E, SNORD3F, SNORD3G, SNORD3H, SNORD3I, SNORD3J, SNORD3K, SNORD41, SNORD42A, SNORD42B, SNORD43, SNORD44, SNORD45A, SNORD45B,
SNORD45C, SNORD46, SNORD47, SNORD48, SNORD49A, SNORD49B, SNORD4A, SNORD4B, SNORD5, SNORD50A, SNORD50B, SNORD51, SNORD52, SNORD53, SNORD53B, SNORD54, SNORD55, SNORD56, SNORD57, SNORD58A, SNORD58B, SNORD58C, SNORD59A, SNORD59B, SNORD6,
SNORD60, SNORD61, SNORD62A, SNORD62B, SNORD63, SNORD63B, SNORD64, SNORD65, SNORD65B, SNORD65C, SNORD66, SNORD67, SNORD68, SNORD69, SNORD7, SNORD70, SNORD70B, SNORD71, SNORD72, SNORD73A, SNORD73B, SNORD74, SNORD74B, SNORD75, SNORD76,
SNORD77, SNORD77B, SNORD78, SNORD79, SNORD8, SNORD80, SNORD81, SNORD82, SNORD83A, SNORD83B, SNORD84, SNORD86, SNORD87, SNORD88A, SNORD88B, SNORD88C, SNORD89, SNORD9, SNORD90, SNORD91A, SNORD91B, SNORD92, SNORD93, SNORD94, SNORD95,
SNORD96A, SNORD96B, SNORD97, SNORD98, SNORD99

Small nucleolar RNAs, H/ACA box (SNORA) (182):
SNORA1, SNORA10, SNORA100, SNORA101A, SNORA101B, SNORA103, SNORA104, SNORA105A, SNORA105B, SNORA105C, SNORA107, SNORA108, SNORA109, SNORA10B, SNORA11, SNORA110, SNORA111, SNORA112, SNORA113, SNORA114, SNORA115, SNORA116, SNORA117, SNORA118, SNORA119,
SNORA11B, SNORA11C, SNORA11D, SNORA11E, SNORA11F, SNORA11G, SNORA12, SNORA120, SNORA13, SNORA14A, SNORA14B, SNORA15, SNORA15B-1, SNORA15B-2, SNORA16A, SNORA16B, SNORA17A, SNORA17B, SNORA18, SNORA19, SNORA1B, SNORA20, SNORA20B, SNORA21, SNORA21B,
SNORA22, SNORA22B, SNORA22C, SNORA23, SNORA24, SNORA24B, SNORA25, SNORA25B, SNORA26, SNORA27, SNORA28, SNORA29, SNORA2A, SNORA2B, SNORA2C, SNORA30, SNORA30B, SNORA31, SNORA31B, SNORA32, SNORA33, SNORA35, SNORA35B, SNORA36A, SNORA36B,
SNORA36C, SNORA37, SNORA38, SNORA38B, SNORA3A, SNORA3B, SNORA3C, SNORA4, SNORA40, SNORA40B, SNORA40C, SNORA41, SNORA41B, SNORA44, SNORA46, SNORA47, SNORA48, SNORA48B, SNORA49, SNORA50A, SNORA50B, SNORA50C, SNORA50D, SNORA51, SNORA52,
SNORA53, SNORA54, SNORA55, SNORA56, SNORA57, SNORA58, SNORA58B, SNORA59A, SNORA59B, SNORA5A, SNORA5B, SNORA5C, SNORA6, SNORA60, SNORA61, SNORA62, SNORA63, SNORA63B, SNORA63C, SNORA63D, SNORA63E, SNORA64, SNORA65, SNORA66, SNORA67,
SNORA68, SNORA68B, SNORA69, SNORA70, SNORA70B, SNORA70C, SNORA70D, SNORA70E, SNORA70F, SNORA70G, SNORA70H, SNORA70I, SNORA70J, SNORA71A, SNORA71B, SNORA71C, SNORA71D, SNORA71E, SNORA72, SNORA73A, SNORA73B, SNORA74A, SNORA74B, SNORA74C-1, SNORA74C-2,
SNORA74D, SNORA75, SNORA75B, SNORA77, SNORA77B, SNORA78, SNORA79, SNORA79B, SNORA7A, SNORA7B, SNORA8, SNORA80A, SNORA80B, SNORA80C, SNORA80D, SNORA80E, SNORA81, SNORA84, SNORA86, SNORA87, SNORA88, SNORA89, SNORA9, SNORA90, SNORA91,
SNORA92, SNORA93, SNORA94, SNORA95, SNORA98, SNORA99, SNORA9B

Small Cajal body-specific RNAs (SCARNA) (27):
- SCARNA1 (small Cajal body-specific RNA 1)
- SCARNA10 (small Cajal body-specific RNA 10)
- SCARNA11 (small Cajal body-specific RNA 11)
- SCARNA12 (small Cajal body-specific RNA 12)
- SCARNA13 (small Cajal body-specific RNA 13)
- SCARNA14 (small Cajal body-specific RNA 14)
- SCARNA15 (small Cajal body-specific RNA 15)
- SCARNA16 (small Cajal body-specific RNA 16)
- SCARNA17 (small Cajal body-specific RNA 17)
- SCARNA18 (small Cajal body-specific RNA 18)
- SCARNA18B (small Cajal body-specific RNA 18B)
- SCARNA2 (small Cajal body-specific RNA 2)
- SCARNA20 (small Cajal body-specific RNA 20)
- SCARNA21 (small Cajal body-specific RNA 21)
- SCARNA22 (small Cajal body-specific RNA 22)
- SCARNA23 (small Cajal body-specific RNA 23)
- SCARNA26A (small Cajal body-specific RNA 26A)
- SCARNA26B (small Cajal body-specific RNA 26B)
- SCARNA27 (small Cajal body-specific RNA 27)
- SCARNA28 (small Cajal body-specific RNA 28)
- SCARNA3 (small Cajal body-specific RNA 3)
- SCARNA4 (small Cajal body-specific RNA 4)
- SCARNA5 (small Cajal body-specific RNA 5)
- SCARNA6 (small Cajal body-specific RNA 6)
- SCARNA7 (small Cajal body-specific RNA 7)
- SCARNA8 (small Cajal body-specific RNA 8)
- SCARNA9 (small Cajal body-specific RNA 9)
